MIM complex
Saccharomyces cerevisiae S288C, Gene Ontology annotations

A protein complex located in the mitochondrial outer membrane that functions as an insertase, mediating the insertion of alpha-helical proteins from the cytosol into the outer membrane. Client proteins are usually single- and multi-span proteins that include components of the TOM complex.

Identifier: GO:0140595
Synonyms: mitochondrial outer import machinery
Parent terms: is a outer mitochondrial membrane protein complex
Aspect: cellular component
Evidence codes: IBA biological aspect of ancestor; IDA direct assay; IPI physical interaction

Genes annotated directly (2):
- MIM1 (Mim1p): part of, IPI PMID:22467864; IPI with MIM2 PMID:22467864; IBA
- MIM2 (Mim2p): part of, IDA PMID:22467864; IPI PMID:22467864; IPI with MIM1 PMID:22467864; IBA
